# GRPR

Organism: Homo sapiens
Source: Harmonizome dataset Pathway Commons Protein-Protein Interactions
Set type: interacting protein
Association: protein-protein associations from low-throughput or high-throughput protein-protein interaction data
Measurement: association by data aggregation

gastrin-releasing peptide receptor. Gastrin-releasing peptide (GRP) regulates numerous functions of the gastrointestinal and central nervous systems, including release of gastrointestinal hormones, smooth muscle cell contraction, and epithelial cell proliferation and is a potent mitogen for neoplastic tissues. The effects of GRP are mediated through the gastrin-releasing peptide receptor. This receptor is a glycosylated, 7-transmembrane G-protein coupled receptor that activates the phospholipase C signaling pathway. The receptor is aberrantly expressed in numerous cancers such as those of the lung, colon, and prostate. An individual with autism and multiple exostoses was found to have a balanced translocation between chromosome 8 and a chromosome X breakpoint located within the gastrin-releasing peptide receptor gene. [provided by RefSeq, Jul 2008] (NCBI Entrez Gene Database, 2925)

Genes (2):
- CEP250 (centrosomal protein 250)
- GRP (gastrin releasing peptide)

Link: http://www.ncbi.nlm.nih.gov/gene/2925
